# lysosome localization

Organism: Xenopus laevis
Source: Gene Ontology annotations
Aspect: biological process
Evidence codes: IEA electronic annotation; ISS sequence or structural similarity

Any process in which a lysosome is transported to, and/or maintained in, a specific location.

Genes annotated directly (1):
- borcs5.L (BLOC-1 related complex subunit 5 L homeolog): acts upstream of or within, IEA; ISS

Genes annotated directly: acts upstream of or within, ISS (6):
- def8.L (differentially expressed in FDCP 8 homolog L homeolog)
- def8.S (differentially expressed in FDCP 8 homolog S homeolog)
- kxd1.L (KxDL motif containing 1 L homeolog)
- lamtor1.S (late endosomal/lysosomal adaptor, MAPK and MTOR activator 1 S homeolog)
- ndel1.L (nudE neurodevelopment protein 1 like 1 L homeolog)
- ndel1.S (nudE neurodevelopment protein 1 like 1 S homeolog)

Identifier: GO:0032418
Synonyms: lysosome localisation
Parent terms: is a vacuolar localization
